# positive regulation of T cell mediated immune response to tumor cell

Organism: Macaca mulatta
Source: Gene Ontology annotations
Aspect: biological process
Evidence codes: IBA biological aspect of ancestor; IEA electronic annotation

Any process that activates or increases the frequency, rate, or extent of a T cell mediated immune response to tumor cell.

Genes annotated directly (3):
- YWHAG (tyrosine 3-monooxygenase/tryptophan 5-monooxygenase activation protein gamma): involved in, IEA
- PRKAA1 (protein kinase AMP-activated catalytic subunit alpha 1): involved in, IEA
- FBXO38 (F-box protein 38): involved in, IBA; IEA

Further genes annotated to more specific terms (2):
- MR1 (major histocompatibility complex, class I-related)
- SLC22A13 (solute carrier family 22 member 13)

Identifier: GO:0002842
Synonyms: positive regulation of T cell mediated immune response to tumour cell; positive regulation of T lymphocyte mediated immune response to tumor cell; positive regulation of T-cell mediated immune response to tumor cell; positive regulation of T-lymphocyte mediated immune response to tumor cell; up regulation of T cell mediated immune response to tumor cell; up-regulation of T cell mediated immune response to tumor cell
Parent terms: is a positive regulation of T cell mediated immunity; is a positive regulation of immune response to tumor cell; is a regulation of T cell mediated immune response to tumor cell
Regulates: positively regulates T cell mediated immune response to tumor cell
Child terms with annotated genes: positive regulation of T cell mediated cytotoxicity directed against tumor cell target (2)
